Organism: Homo sapiens
Source: Rat Genome Database disease ontology annotations
Evidence codes: IEP expression pattern

Genes annotated directly (1):
- MIR21 (microRNA 21): severity, IEP PMID:27876571

Disease: Fusobacterium Infections
Infections with bacteria of the genus FUSOBACTERIUM.
Identifier: DOID:9001724
Synonyms: Fusobacterium Infection; Fusobacterium infectious disease; Necrobacillosis; Sphaerophorus Infection; Sphaerophorus Infections
Parent terms: is a Fusobacteriaceae Infections
